# PMC10363146-41598 2023 38681 MOESM1 ESM.pdf-1-NFIL3 NFIL3

Organism: Homo sapiens
Source: Enrichr library Rummagene transcription factors
Set type: gene sets mined from supplementary tables of open-access papers
Resource: https://rummagene.com/

Genes (14):
ANKRD40, B3GNT5, CCL2, FCRL3, FCRL5, FOSL2, KLF6, MAFF, MSH6, NFIL3, NUAK2, PFKFB3, PHLDA1, ZFP36L1

Study: PMC10363146
